Curated Gene Ontology annotations of one organism
Evidence codes: ISS sequence or structural similarity

host cell plasma membrane (cellular component, GO:0020002)
- HN (Hemagglutinin-neuraminidase): located in, ISS

virion membrane (cellular component, GO:0055036)
- HN: located in, ISS

exo-alpha-sialidase activity (molecular function, GO:0004308)
- HN: enables, ISS

Organism: Newcastle disease virus strain D26/76
